Organism: Canis lupus familiaris
Source: Gene Ontology annotations
Aspect: molecular function
Evidence codes: IBA biological aspect of ancestor; IEA electronic annotation

Genes annotated directly (2):
- P2RY1: enables, IBA; IEA
- P2RY2: enables, IBA; IEA

GO term: A1 adenosine receptor binding
Binding to an A1 adenosine receptor.
Identifier: GO:0031686
Parent terms: is a adenosine receptor binding
